Meningocele
Homo sapiens, Enrichr library Rare Diseases AutoRIF Gene Lists

Set type: genes associated with a disease
Resource: https://amp.pharm.mssm.edu/geneshot/

Genes (123):
LPP, DAO, KIT, E2F6, RIOX2, TNF, CSN2, PDZD2, NISCH, LEPR, CD34, C6, PCNA, MBTPS1, BRCA1, TNFSF11, ASL, PAX3, DMPK, WNT3, ACD, NUMB, OSCAR, PALM, RECK,
LFNG, MSC, PTER, FGF8, DRC5, SKI, BOLL, CIC, GLI3, HLA-B, RMND5A, GFAP, C7, CAST, TF, DCT, CSPP1, PTH, C5, NOP53, PIP, SLC46A1, PKD2, ADO, AGA,
VANGL1, CTH, KARS1, BGLAP, C3, SRM, CXCL12, ERAS, KY, EBP, NOTCH2, NCAM1, MSN, LARS1, RHO, AIRE, C2, CLTCL1, BAD, STH, NMU, ADA, SPTBN5, PKHD1, TNFRSF11B,
ABO, KIN, PITX2, MTHFR, EDA, FOXC1, AFG2A, MAL, NOTCH3, PSD, VIP, ALX4, AIDA, ACE, MORN1, CHAT, SCD, HLA-A, NF1, SMS, F2, PTEN, POLE, HSPG2, LBP,
MAP7, COL18A1, REN, CITED2, BCR, GAN, COIL, BPI, DDC, MNX1, MIP, AFP, VEGFA, SACS, SCT, NSF, AGK, PAM, APC, MARCO, USP34, SRI, CPD
